Factor: SP3 (Sp3 transcription factor) (part 1 of 3)
Species: Homo sapiens
Database: GTRD 20.06
Method: at least one ChIP-seq meta-cluster of the factor in the promoter, -1000 to +100 bp from the transcription start site

Bound genes (7593):
A1BG, A1BG-AS1, AAAS, AACS, AAGAB, AAK1, AAMDC, AAMP, AANAT, AARS1, AARS2, AASDHPPT, AATBC, ABAT, ABCA11P, ABCA15P, ABCA17P, ABCA2, ABCA3, ABCA7, ABCB9, ABCC10, ABCC3, ABCC4, ABCC5,
ABCC8, ABCD1, ABCD3, ABCE1, ABCF2, ABCF3, ABHD1, ABHD12, ABHD14A, ABHD14A-ACY1, ABHD14B, ABHD17A, ABHD18, ABHD2, ABHD3, ABHD4, ABHD8, ABI1, ABL2, ABLIM2, ABLIM3, ABR, ABRAXAS1, ABT1, ABTB1,
ABTB3, AC000403.1, AC002310.2, AC002310.4, AC003102.1, AC004156.1, AC004263.1, AC004803.1, AC004839.2, AC004895.1, AC004908.2, AC005224.1, AC005229.4, AC005256.1, AC005280.1, AC005332.1, AC005332.4, AC005696.1, AC005759.1, AC005786.2, AC005837.4, AC006116.9, AC006238.1, AC006483.2, AC007029.1,
AC007663.3, AC007881.3, AC008406.3, AC008572.1, AC008734.2, AC008735.2, AC008760.2, AC008763.1, AC008764.6, AC009093.2, AC009133.2, AC009133.4, AC009831.1, AC010327.5, AC010336.3, AC010487.3, AC010997.5, AC011445.2, AC011450.1, AC011815.1, AC012485.1, AC012615.1, AC013394.1, AC013565.3, AC015795.1,
AC015802.4, AC015912.3, AC016738.1, AC016773.1, AC016876.3, AC017083.1, AC019131.1, AC020765.2, AC020910.5, AC020978.4, AC022007.1, AC022098.4, AC022146.2, AC022154.1, AC022916.1, AC023347.1, AC023790.2, AC024575.1, AC025262.1, AC026191.1, AC026202.2, AC026401.1, AC026458.2, AC026803.2, AC027307.1,
AC034102.3, AC067751.1, AC068205.2, AC068473.5, AC068724.1, AC069148.1, AC069185.1, AC073508.3, AC074032.1, AC074050.2, AC074212.1, AC079313.2, AC079447.1, AC080013.5, AC084018.2, AC084125.1, AC084809.1, AC087239.1, AC087388.1, AC087521.3, AC090360.1, AC090607.5, AC091045.1, AC091133.3, AC091212.1,
AC091271.1, AC091965.1, AC092944.1, AC093512.1, AC097639.1, AC098934.4, AC099343.2, AC100778.3, AC103591.3, AC104123.1, AC104506.1, AC104564.4, AC104662.2, AC105935.1, AC106820.4, AC110285.5, AC110769.2, AC114489.1, AC114956.1, AC116036.2, AC117394.2, AC118755.2, AC128687.2, AC131212.1, AC133550.3,
AC134772.1, AC135048.3, AC137590.2, AC138932.2, AC139493.2, AC139530.1, AC144831.1, AC145285.3, AC145285.6, AC239799.1, AC239800.2, AC243547.2, AC244453.2, AC245014.1, AC245052.1, ACAA1, ACAD8, ACAD9, ACADM, ACADS, ACADSB, ACADVL, ACAP2, ACAP3, ACAT1,
ACBD3, ACBD5, ACBD7, ACCS, ACE, ACER2, ACER3, ACIN1, ACKR2, ACLY, ACO1, ACO2, ACOT13, ACOT7, ACOT9, ACOX3, ACP1, ACP2, ACP6, ACSL4, ACSS1, ACSS2, ACTG1, ACTG1P25, ACTL6B,
ACTMAP, ACTN1, ACTN1-DT, ACTN3, ACTR10, ACTR1B, ACTR2, ACTR3, ACTR6, ACVR1, ACVR1B, ACVR2B, ACY1, ACYP1, AD000671.3, ADAM19, ADAM22, ADAM9, ADAMTS1, ADAMTS10, ADAMTS15, ADAMTS17, ADAMTS9, ADAMTSL5, ADAP1,
ADAP2, ADAR, ADAT2, ADAT3, ADCK2, ADCK5, ADCY6, ADCY6-DT, ADCY7, ADD3, ADD3-AS1, ADGB, ADGB-DT, ADGRE2, ADGRE3, ADGRE5, ADGRF3, ADGRV1, ADHFE1, ADI1, ADIPOR1, ADIPOR2, ADK, ADNP2, ADPGK,
ADPRHL1, ADRA1B, ADRA2B, ADRM1, ADSL, ADSS1, ADSS2, AEN, AF111167.1, AF129075.2, AF129408.1, AFF1, AFG1L, AFG2A, AFG3L2, AFMID, AFTPH, AGAP3, AGFG2, AGGF1, AGL, AGO2, AGPAT1, AGPAT4, AGTR1,
AHCY, AHCYL2, AHR, AHSA2P, AIDA, AIFM2, AIG1, AIMP2, AIP, AIRIM, AJUBA, AK1, AK2, AK4, AK6, AK7, AKAP10, AKAP12, AKAP17A, AKAP19, AKAP2, AKAP8, AKAP8L, AKAP9, AKIP1,
AKIRIN1, AKR1A1, AKR1D1, AKT1, AKT1S1, AKTIP, AL020996.1, AL020997.2, AL021878.2, AL022157.1, AL022313.2, AL023803.3, AL023806.1, AL023881.1, AL031665.2, AL035420.3, AL049796.1, AL049874.3, AL109811.4, AL109837.2, AL109945.1, AL109976.1, AL132857.1, AL133551.1, AL135905.1,
AL136131.3, AL136172.1, AL136309.4, AL136982.7, AL137856.1, AL138767.1, AL138831.1, AL138831.2, AL138895.1, AL138966.2, AL139035.1, AL139288.1, AL139384.2, AL157904.1, AL161756.1, AL161785.3, AL161937.1, AL162231.2, AL356488.2, AL357314.1, AL358472.4, AL359764.1, AL359878.1, AL365295.1, AL365436.2,
AL391069.3, AL392046.1, AL442128.2, AL449266.1, AL512598.1, AL512625.2, AL513211.1, AL513320.1, AL590714.1, AL591845.1, AL592071.1, AL596094.1, AL645941.3, AL663074.1, AL691403.2, AL731577.2, ALAD, ALDH16A1, ALDH18A1, ALDH1A2, ALDH1B1, ALDH1L1, ALDH2, ALDH3B1, ALDH6A1,
ALDH7A1, ALDH9A1, ALDOA, ALDOC, ALG1, ALG10, ALG10B, ALG11, ALG12, ALG14, ALG3, ALG9, ALKAL1, ALKBH2, ALKBH3, ALKBH3-AS1, ALKBH6, ALKBH7, ALS2, ALS2CL, AMER1, AMN, AMN1, AMN1-AS1, AMOTL1,
AMPD2, AMPH, AMZ2, ANAPC1, ANAPC10, ANAPC16, ANAPC4, ANAPC5, ANG, ANGEL1, ANKEF1, ANKFY1, ANKMY1, ANKMY2, ANKRA2, ANKRD10, ANKRD11, ANKRD12, ANKRD13A, ANKRD13B, ANKRD16, ANKRD20A5P, ANKRD23, ANKRD24, ANKRD31,
ANKRD33B, ANKRD34B, ANKRD35, ANKRD36B, ANKRD36C, ANKRD37, ANKRD39, ANKRD40, ANKRD44, ANKRD46, ANKRD50, ANKRD52, ANKS1A, ANKS1B, ANKZF1, ANO10, ANO7, ANO8, ANP32A, ANP32E, ANXA11, ANXA4, AOPEP, AP000347.2, AP000640.1,
AP000769.2, AP000894.4, AP000911.1, AP001062.2, AP001160.2, AP001160.3, AP001412.1, AP001453.1, AP001626.1, AP002770.1, AP003419.2, AP004609.3, AP005137.2, AP005264.1, AP005329.3, AP006287.2, AP1B1, AP1G1, AP1G2, AP1S2, AP1S3, AP2A1, AP2B1, AP2M1, AP2S1,
AP3B2, AP3D1, AP3S1, AP3S2, AP4M1, AP4S1, AP5M1, AP5S1, APAF1, APC, APCDD1, APEH, APEX2, API5, APLF, APLP1, APMAP, APOD, APOLD1, APOM, APOO, APOOL, APPBP2, APRT, APTR,
APTX, AQP4, AQP6, ARAP2, ARAP3, ARB2A, ARC, AREG, ARF3, ARF6, ARFGAP3, ARFGEF1-DT, ARFIP1, ARFIP2, ARG2, ARHGAP1, ARHGAP10, ARHGAP19, ARHGAP19-SLIT1, ARHGAP21, ARHGAP27, ARHGAP28, ARHGAP29-AS1, ARHGAP33, ARHGAP4,
ARHGAP42, ARHGAP5, ARHGDIA, ARHGEF1, ARHGEF10, ARHGEF16, ARHGEF17, ARHGEF18, ARHGEF25, ARHGEF3, ARHGEF37, ARHGEF39, ARID1A, ARID2, ARID3B, ARID4B, ARID5A, ARIH1, ARIH2OS, ARL14EP, ARL3, ARL4D, ARL5B, ARL6IP1, ARL8B,
ARMC10, ARMC5, ARMC6, ARMC8, ARMCX2, ARMCX3, ARMCX4, ARMCX5, ARMCX5-GPRASP2, ARMH3, ARMH4, ARNT, ARPC4, ARPC4-TTLL3, ARPC5L, ARPP19, ARRB1, ARRB2, ARRDC1, ARRDC2, ARRDC4, ARTN, ARV1, ARVCF, ASAH1,
ASAP1, ASAP3, ASB1, ASB7, ASB8, ASCC1, ASCC2, ASH1L, ASL, ASNS, ASPSCR1, ASTN2, ASXL1, ASXL3, ATAD2, ATAD3A, ATAD3B, ATAD5, ATF2, ATF3, ATF4, ATF7, ATF7-NPFF, ATF7IP2, ATG10,
ATG101, ATG12, ATG13, ATG14, ATG16L2, ATG2A, ATG4B, ATG4C, ATG4D, ATG5, ATG7, ATG9A, ATIC, ATL2, ATN1, ATOSA, ATOSB, ATOX1, ATP10D, ATP11C, ATP12A, ATP13A2, ATP13A3, ATP13A4, ATP1A1,
ATP1B3, ATP2A2, ATP2B1, ATP5F1A, ATP5F1B, ATP5F1C, ATP5F1D, ATP5F1E, ATP5MC3, ATP5ME, ATP5MF, ATP5MF-PTCD1, ATP5MJ, ATP5PD, ATP5PO, ATP6AP1, ATP6AP1-DT, ATP6AP2, ATP6V0A2, ATP6V0D1, ATP6V0D1-DT, ATP6V1B1-AS1, ATP6V1C1, ATP6V1D, ATP6V1E1,
ATP6V1G2, ATP6V1G2-DDX39B, ATP6V1H, ATP7B, ATP8A1, ATP8B2, ATP8B3, ATP9B, ATPAF1, ATPAF2, ATR, ATRAID, ATRN, ATXN10, ATXN1L, ATXN2, ATXN2L, ATXN7, ATXN7L1, ATXN7L3, AUP1, AURKAIP1, AUTS2, AVPI1, AXDND1,
AXIN1, AXL, AZIN1, AZIN2, B3GALT6, B3GALT9, B3GAT1, B3GAT3, B3GNT2, B3GNT3, B3GNT8, B4GALNT3, B4GALT1, B4GALT2, B4GALT3, B4GALT4, B4GAT1, B4GAT1-DT, B9D1, BABAM1, BABAM2, BACE1, BAG1, BAG2, BAG5,
BAG6, BAIAP2, BAIAP2L1, BAIAP3, BAK1, BAP1, BARX1, BARX1-DT, BATF3, BAX, BAZ1A, BAZ1B, BAZ2B, BBC3, BBLN, BBS1, BBS10, BBS12, BBS7, BBS7-DT, BBS9, BBX, BCAN-AS2, BCAP29, BCAP31,
BCAR3, BCAS3, BCAT2, BCCIP, BCDIN3D-AS1, BCL11A, BCL2L1, BCL2L12, BCL2L13, BCL2L2, BCL2L2-PABPN1, BCL3, BCL7C, BCL9, BCL9L, BCLAF1, BCORL1, BCS1L, BDNF-AS, BEND4, BEND6, BET1, BET1L, BEX2, BEX4,
BHLHE23, BHLHE40, BICD1, BICRA, BICRA-AS2, BICRAL, BIN1, BIRC5, BIVM, BLM, BLOC1S1, BLOC1S2, BLTP2, BLVRA, BLVRB, BLZF1, BMAL1, BMI1, BMP1, BMP4, BMP6, BMP7, BMP8B, BMS1P4, BMS1P4-AGAP5,
BNIP1, BNIP2, BNIP3L, BOD1, BOD1L1, BORCS7, BPGM, BPHL, BPNT1, BPNT2, BPTF, BRCA1, BRCC3, BRD10, BRD3, BRD3OS, BRD9, BRF2, BRI3, BRIX1, BRME1, BRMS1, BROX, BRPF1, BRPF3,
BRSK1, BRWD3, BSCL2, BSDC1, BTBD2, BTD, BTF3L4, BTN2A3P, BTRC, BUB1, BUB1B, BUB3, BUD13, BUD13-DT, BX284668.6, BX323046.1, BYSL, BZW1, BZW2, C10orf143, C10orf53, C10orf67, C10orf88B, C10orf95-AS1, C11orf24,
C11orf65, C11orf68, C11orf91, C11orf98, C12orf43, C12orf75, C12orf76, C14orf39, C14orf93, C15orf40, C16orf86, C17orf100, C17orf113, C17orf58, C17orf67, C17orf75, C18orf32, C18orf54, C19orf12, C19orf25, C19orf38, C19orf44, C19orf48P, C1D, C1GALT1C1,
C1orf122, C1orf159, C1orf216, C1orf50, C1orf52, C1orf53, C1QBP, C1QL1, C1QL4, C1QTNF6, C2, C21orf58, C21orf91, C2CD2L, C2CD3, C2CD5, C2orf15, C2orf42, C2orf68, C2orf76, C2orf92, C3orf52, C3orf80, C4orf33, C4orf36,
C4orf46, C5orf22, C5orf34, C6orf118, C6orf120, C6orf136, C6orf141, C6orf62, C6orf89, C7orf25, C8G, C8orf33, C8orf44, C8orf58, C8orf76, C8orf82, C8orf88, C9orf163, C9orf43, C9orf72, C9orf78, CA13, CA2, CA5B, CAB39,
CABP1, CABP1-DT, CABP5, CACHD1, CACNA1G, CACNB2, CACNB3, CACNB4, CACTIN, CACTIN-AS1, CACUL1, CADM4, CADPS2, CALB1, CALCOCO1, CALCOCO2, CALD1, CALM1, CALM2, CALR, CALR3, CAMK2G, CAMK2N2, CAMKK1, CAMKMT,
CAMSAP1, CAMSAP2, CAMTA1, CANX, CAP1, CAP1P2, CAP2, CAPG, CAPN10, CAPN12, CAPN14, CAPN15, CAPN5, CAPNS1, CAPS2, CAPZB, CARD8, CARM1, CARMIL1, CARNMT1, CARS1, CARS2, CASC2, CASC9, CASK,
CASP3, CASP7, CASP8AP2, CASP9, CAST, CASTOR1, CASTOR3P, CASZ1, CATSPER2P1, CATSPERG, CAV2, CAV2-DT, CBFA2T2, CBL, CBLB, CBLL1, CBR3-AS1, CBX1, CBX2, CBX3, CBX4, CBX8, CC2D1A, CC2D1B, CCDC107,
CCDC12, CCDC121, CCDC122, CCDC126, CCDC127, CCDC134, CCDC137, CCDC138, CCDC142, CCDC146, CCDC15, CCDC150, CCDC163, CCDC169, CCDC169-SOHLH2, CCDC174, CCDC18, CCDC186, CCDC191, CCDC22, CCDC28A, CCDC28A-AS1, CCDC28B, CCDC30, CCDC51,
CCDC59, CCDC6, CCDC61, CCDC71, CCDC71L, CCDC77, CCDC8, CCDC82, CCDC85A, CCDC86, CCDC88B, CCDC9, CCDC92B, CCKBR, CCM2, CCM2L, CCN1, CCNA1, CCNA2, CCNB1, CCNC, CCND2, CCND3, CCNDBP1, CCNE1,
CCNF, CCNG2, CCNH, CCNI, CCNJL, CCNL2, CCNT1, CCNY, CCSER1, CCT4, CCT6A, CCT6P1, CCT7, CCZ1, CCZ1P1, CD151, CD19, CD274, CD2AP, CD37, CD46, CD59, CD70, CD72, CD81,
CD81-AS1, CD82, CD99, CD99P1, CDA, CDADC1, CDC16, CDC20B, CDC23, CDC25A, CDC25C, CDC26, CDC34, CDC37, CDC37L1, CDC37L1-DT, CDC42, CDC42BPA, CDC42EP1, CDC42EP4, CDC42EP5, CDC42SE1, CDC42SE2, CDC45, CDCA2,
CDCA3, CDCA5, CDCA7, CDCA8, CDH13-AS2, CDH15, CDH2, CDH3, CDHR1, CDHR2, CDHR3, CDIN1, CDIP1, CDK10, CDK13, CDK16, CDK17, CDK18, CDK2, CDK2AP1, CDK2AP2, CDK4, CDK5, CDK5R2, CDK5RAP2,
CDK7, CDK8, CDK9, CDKL3, CDKN1A, CDKN1B, CDKN2A, CDKN3, CDON, CDR2, CDR2-DT, CDR2L, CDS1, CDS2, CDV3, CDYL2, CEACAM7, CEBPB, CEBPG, CEBPZ, CEBPZOS, CECR2, CELF1, CELF6, CELSR1,
CELSR3, CEMIP, CEMIP2, CENATAC, CEND1, CENPA, CENPC, CENPH, CENPI, CENPL, CENPN, CENPO, CENPT, CENPU, CENPW, CENPX, CEP120, CEP126, CEP128, CEP131, CEP162, CEP164, CEP170, CEP19, CEP250,
CEP290, CEP295, CEP41, CEP55, CEP57L1, CEP70, CEP72, CEP78, CEP85, CEP85L, CEP95, CERK, CEROX1, CERS4, CERS5, CERT1, CES2, CETN2, CETN3, CETN3-AS1, CFAP161, CFAP20, CFAP210, CFAP221, CFAP410,
CFAP52, CFAP53, CFAP58, CFAP58-DT, CFAP69, CFAP92, CFAP96, CFAP99, CFL1, CGA, CGB7, CGGBP1, CGN, CGRRF1, CHAC1, CHAF1A, CHCHD10, CHCHD2, CHCHD3, CHD1, CHD2, CHD4, CHD6, CHD8, CHD9,
CHD9NB, CHDH, CHEK1, CHEK2, CHERP, CHFR, CHGB, CHIC1, CHL1, CHLSN, CHM, CHML, CHMP1A, CHMP1B, CHMP3, CHMP4A, CHMP4B, CHMP5, CHMP7, CHN2, CHPF, CHRNA5, CHRNB1, CHRNB4, CHRNE,
CHST1, CHST10, CHST11, CHST13, CHST15, CHST3, CHST7, CHSY3, CIAO1, CIAO2A, CIAO2B, CIAO3, CIAPIN1, CIB2, CIC, CIDECP1, CILP2, CIMAP3, CIMIP5, CINP, CIPC, CIRBP, CIRSR, CISD1, CISD2,
CISD3, CISH, CITED1, CITED4, CKAP2, CKAP2-DT, CKAP2L, CKAP4, CKAP5, CKB, CKLF, CKLF-CMTM1, CKS1B, CLASRP, CLBA1, CLCC1, CLCN2, CLCN3, CLCN6, CLCNKB, CLDN23, CLDN3, CLDN6, CLDND1, CLEC2L,
CLIC1, CLIC4, CLN3, CLP1, CLPB, CLPP, CLPTM1, CLPX, CLSTN1, CLTA, CLTC, CLU, CLUH, CLUHP3, CLUL1, CMAS, CMBL, CMC1, CMC2, CMC4, CMTM3, CMTM4, CMTM8, CMTR1, CMTR2,
CNBP, CNDP2, CNEP1R1, CNIH4, CNN1, CNN3, CNNM2, CNNM4, CNOT1, CNOT11, CNOT12, CNOT3, CNOT4, CNOT6, CNOT6L, CNOT7, CNOT9, CNPPD1, CNPY2, CNPY4, CNR1, CNTD1, COA3, COA6, COA6-AS1,
COA7, COA8, COASY, COBL, COG2, COG3, COG5, COIL, COL13A1, COL14A1, COL1A1, COL4A2, COL4A3, COL4A4, COL4A5, COL4A6, COL5A1, COL5A3, COL6A2, COLEC11, COLGALT1, COMMD1, COMMD2, COMMD4, COMMD5,
COMMD6, COMT, COMTD1, COP1, COPB2-DT, COPE, COPS2, COPS5, COPS6, COPS7A, COPS7B, COPS9, COPZ1, COQ5, COQ6, COQ9, CORO1A, CORO1B, CORO1C, CORO7, CORO7-PAM16, COX10, COX10-DT, COX11, COX14,
COX16, COX17, COX5B, COX6A1, COX6B2, COX7A2L, COX7C, COXFA4, CPAMD8, CPAP, CPB2-AS1, CPD, CPEB1, CPEB3, CPEB4, CPNE3, CPNE5, CPNE8, CPOX, CPPED1, CPQ, CPSF4, CPSF7, CPT1C, CPT2,
CPTP, CRACR2A, CRAMP1, CRBN, CREB3, CREB3L2, CREBL2, CREBRF, CREG1, CRELD2, CREM, CRIP3, CRK, CRLS1, CRMP1, CROCC, CROCCP2, CRTAP, CRTC1, CRTC3, CRTC3-AS1, CRY2, CRYM, CRYZL1, CS,
CSKMT, CSNK1A1, CSNK1D, CSNK1E, CSNK1G1, CSNK1G2, CSNK2A2, CSNK2B, CSPG5, CSPP1, CSRP2, CST2, CST3, CSTB, CSTF2, CSTF2T, CSTF3, CSTF3-DT, CT66, CTCF, CTDNEP1, CTDP1, CTDSP1, CTH, CTIF,
CTNNA1, CTNNA2, CTNNB1, CTNNBIP1, CTNNBL1, CTR9, CTSA, CTSV, CTTNBP2, CUEDC2, CUL1, CUL2, CUL3, CUL7, CUTA, CWC15, CWC25, CWC27, CXADR, CXCL1, CXCL3, CXCR4, CXorf38, CXorf58, CXXC1,
CXXC4, CYB561D1, CYB561D2, CYB5A, CYB5D1, CYB5D2, CYB5R1, CYB5R4, CYB5R5, CYBC1, CYBRD1, CYC1, CYFIP1, CYFIP2, CYLD, CYP26B1, CYP2J2, CYP2S1, CYP46A1, CYP4F22, CYP51A1, CYP51A1-AS1, CYREN, CYRIB, CYSTM1,
CYTH1, CYTH2, DAAM1, DAB2IP, DACH1, DACT1, DACT3, DACT3-AS1, DAG1, DALRD3, DANCR, DAPK3, DARS1, DARS2, DAZAP1, DBF4, DBF4B, DBI, DBNDD1, DBP, DBR1, DBT, DBX2, DCAF11, DCAF12,
DCAF15, DCAF17, DCAF6, DCAF7, DCAF8, DCAKD, DCBLD1, DCBLD2, DCDC1, DCDC2, DCLK1, DCLRE1A, DCP1A, DCP2, DCPH1, DCTN1, DCTN2, DCTN4, DCTN6, DCTN6-DT, DCTPP1, DCUN1D2, DCUN1D4, DCUN1D5, DDI2,
DDN, DDOST, DDR1, DDRGK1, DDX1, DDX10, DDX11, DDX11-AS1, DDX19B, DDX21, DDX23, DDX24, DDX27, DDX3X, DDX41, DDX46, DDX49, DDX5, DDX51, DDX59, DDX6, DEDD2, DEGS1, DELE1, DENND1A,
DENND1C, DENND2B, DENND2C, DENND3, DENND3-AS1, DENND4B, DENND4C, DENND5A, DENND5B-AS1, DENND6A, DENND6A-DT, DENR, DEPDC1, DEPDC4, DEPDC7, DEPP1, DEPTOR, DERL2, DERL3, DFFA, DGAT1, DGAT2, DGAT2-DT, DGCR6L, DGKE,
DGKK, DGKQ, DGLUCY, DGUOK, DHCR7, DHCR7-DT, DHDDS, DHDH, DHFR, DHODH, DHRS1, DHRS11, DHRS12, DHTKD1, DHX16, DHX32, DHX33, DHX34, DHX35, DHX36, DHX37, DHX38, DHX40, DHX58, DHX8,
DIAPH1, DICER1, DICER1-AS1, DIMT1, DIP2A, DIRAS1, DIS3, DISC1, DIXDC1, DKC1, DKK3, DKKL1, DLAT, DLC1, DLD, DLG1, DLG2, DLG4, DLG5, DLGAP1-AS6, DLGAP4, DLGAP4-AS1, DLGAP5, DLK2, DLL1,
DLST, DLX1, DLX4, DMAC2, DMAC2L, DMPK, DMRT3, DMRTA1, DMXL1, DNA2, DNAAF19, DNAAF3, DNAAF5, DNAAF9, DNAH10, DNAH11, DNAH14, DNAH2, DNAI1, DNAI4, DNAI7, DNAJA2, DNAJA2-DT, DNAJA3, DNAJB1,
DNAJB11, DNAJB14, DNAJB2, DNAJB4, DNAJB5, DNAJB5-DT, DNAJB6, DNAJB9, DNAJC1, DNAJC14, DNAJC16, DNAJC17, DNAJC18, DNAJC19, DNAJC2, DNAJC22, DNAJC24, DNAJC25, DNAJC25-GNG10, DNAJC28, DNAJC3, DNAJC3-DT, DNAJC4, DNAJC5, DNAJC7,
DNAJC9, DNAJC9-AS1, DNAL4, DNASE1L2, DNASE2, DNM1L, DNM2, DNPEP, DNPEP-AS1, DNTTIP2, DOCK4, DOCK7-DT, DOK4, DOK5, DOLK, DOP1B, DPCD, DPF1, DPH1, DPH2, DPH5, DPH5-DT, DPH6-DT, DPH7, DPM2,
DPM3, DPP3, DPP9, DPP9-AS1, DPY19L3, DPY19L3-DT, DPY19L4, DPYSL2, DPYSL4, DPYSL5, DRAM1, DRAP1, DRC3, DRC8, DRC9, DRG1, DROSHA, DSC2, DSCC1, DSE, DSEL, DST, DSTYK, DTD1, DTD2,
DTL, DTWD1, DUS1L, DUS4L, DUSP1, DUSP14, DUSP28, DUSP5, DUSP6, DUSP7, DUSP9, DUT, DUT-AS1, DYNC1I1, DYNC1I2, DYNC1LI1, DYNC2I1, DYNC2I2, DYNC2LI1, DYNLL2, DYNLT1, DYRK4, DZANK1, DZIP1L, E2F1,
E2F2, E2F3, E2F5, EAF1, EAF2, EAPP, EARS2, EBF1, EBP, EBPL, ECD, ECE1, ECE2, ECH1, ECI2, ECI2-DT, EDA, EDARADD, EDC4, EDEM1, EDEM2, EDEM3, EDF1, EEA1, EEF1A1,
EEF1A1P23, EEF1A2, EEF1E1, EEF2, EEF2KMT, EEIG1, EEIG2, EEPD1, EFCAB11, EFCAB12, EFCAB14, EFCAB7, EFEMP1, EFEMP2, EFHD2, EFL1, EFNA1, EFNA3, EFNA4, EFNA4-EFNA3, EFNB1, EFNB3, EFTUD2, EGFR, EGLN2,
EGLN3, EHBP1, EHD1, EHD3, EHHADH, EHMT1, EHMT2, EI24, EID1, EIF1, EIF1B, EIF2AK1, EIF2AK3, EIF2AK3-DT, EIF2B1, EIF2B2, EIF2B3, EIF2B4, EIF2D, EIF2S1, EIF3F, EIF3H, EIF3I, EIF3M, EIF4A1,
EIF4A2, EIF4A3, EIF4B, EIF4E1B, EIF4EBP1, EIF4EBP2, EIF4ENIF1, EIF4G1, EIF4G2, EIF5, EIF5A, EIF5A2, EIF6, ELAC2, ELAVL1, ELAVL2, ELF2, ELFN2, ELL, ELL2, ELL3, ELMO2, ELMOD2, ELMOD3, ELOC,
ELOVL1, ELOVL4, ELOVL6, ELOVL7, ELP2, ELP5, ELP6, EMC10, EMC2, EMC3, EMC6, EMC7, EMD, EMG1, EMG1-1, EML2, EML2-AS1, EML3, EML6, EMP2, EMP3, EMX1, EMX2, EMX2OS, ENAH,
ENDOG, ENDOV, ENHO, ENKD1, ENKUR, ENO1, ENO1-AS1, ENO3, ENOPH1, ENPP1, ENPP3, ENPP5, ENSG00000063587, ENSG00000100101, ENSG00000105793, ENSG00000111671, ENSG00000111780, ENSG00000111850, ENSG00000115239, ENSG00000119812, ENSG00000120709, ENSG00000124224, ENSG00000124593, ENSG00000130703, ENSG00000133961,
ENSG00000141979, ENSG00000144785, ENSG00000145391, ENSG00000151067, ENSG00000154874, ENSG00000156273, ENSG00000159216, ENSG00000163602, ENSG00000164053, ENSG00000166272, ENSG00000166848, ENSG00000167774, ENSG00000169093, ENSG00000170919, ENSG00000174840, ENSG00000176700, ENSG00000180385, ENSG00000181222, ENSG00000182057, ENSG00000184220, ENSG00000186184, ENSG00000186301, ENSG00000188002, ENSG00000196096, ENSG00000196295,
ENSG00000196605, ENSG00000196741, ENSG00000196826, ENSG00000196951, ENSG00000197182, ENSG00000197912, ENSG00000198211, ENSG00000198948, ENSG00000203441, ENSG00000203497, ENSG00000203546, ENSG00000203709, ENSG00000203761, ENSG00000204055, ENSG00000204060, ENSG00000205464, ENSG00000205534, ENSG00000206828, ENSG00000213297, ENSG00000213904, ENSG00000213999, ENSG00000214439, ENSG00000214646, ENSG00000214796, ENSG00000215067,
ENSG00000215447, ENSG00000215790, ENSG00000215838, ENSG00000215878, ENSG00000216775, ENSG00000217801, ENSG00000218586, ENSG00000219993, ENSG00000223473, ENSG00000223478, ENSG00000223508, ENSG00000223635, ENSG00000223734, ENSG00000223791, ENSG00000223797, ENSG00000224032, ENSG00000224311, ENSG00000224318, ENSG00000224441, ENSG00000224467, ENSG00000224505, ENSG00000224647, ENSG00000224786, ENSG00000224988, ENSG00000225446,
ENSG00000225506, ENSG00000225760, ENSG00000225880, ENSG00000225938, ENSG00000225969, ENSG00000225975, ENSG00000225979, ENSG00000225981, ENSG00000226054, ENSG00000226200, ENSG00000226314, ENSG00000226330, ENSG00000226386, ENSG00000226510, ENSG00000226964, ENSG00000227036, ENSG00000227295, ENSG00000227543, ENSG00000227702, ENSG00000228015, ENSG00000228175, ENSG00000228201, ENSG00000228265, ENSG00000228274, ENSG00000228288,
ENSG00000228293, ENSG00000228323, ENSG00000228327, ENSG00000228350, ENSG00000228393, ENSG00000228624, ENSG00000228782, ENSG00000228801, ENSG00000228903, ENSG00000228917, ENSG00000229291, ENSG00000229388, ENSG00000229539, ENSG00000229582, ENSG00000229766, ENSG00000229931, ENSG00000230091, ENSG00000230185, ENSG00000230530, ENSG00000230641, ENSG00000230866, ENSG00000231304, ENSG00000231584, ENSG00000231856, ENSG00000231881,
ENSG00000231916, ENSG00000231920, ENSG00000232098, ENSG00000232104, ENSG00000232352, ENSG00000232445, ENSG00000233058, ENSG00000233396, ENSG00000233547, ENSG00000233639, ENSG00000233806, ENSG00000233871, ENSG00000234076, ENSG00000235010, ENSG00000235013, ENSG00000235079, ENSG00000235189, ENSG00000235214, ENSG00000235354, ENSG00000235501, ENSG00000235790, ENSG00000235944, ENSG00000236008, ENSG00000236021, ENSG00000236200,
ENSG00000236269, ENSG00000236514, ENSG00000236617, ENSG00000237276, ENSG00000237419, ENSG00000237436, ENSG00000237854, ENSG00000237945, ENSG00000237980, ENSG00000238058, ENSG00000238123, ENSG00000238166, ENSG00000238287, ENSG00000238290, ENSG00000239332, ENSG00000239523, ENSG00000239911, ENSG00000239969, ENSG00000240050, ENSG00000240790, ENSG00000242242, ENSG00000243766, ENSG00000243993, ENSG00000244036, ENSG00000244627,
ENSG00000245281, ENSG00000245468, ENSG00000245526, ENSG00000245694, ENSG00000245750, ENSG00000245910, ENSG00000245958, ENSG00000246250, ENSG00000246560, ENSG00000246877, ENSG00000246982, ENSG00000247317, ENSG00000247735, ENSG00000248015, ENSG00000248101, ENSG00000248121, ENSG00000248161, ENSG00000248278, ENSG00000249069, ENSG00000249240, ENSG00000249494, ENSG00000249572, ENSG00000249599, ENSG00000249673, ENSG00000249846,
ENSG00000249898, ENSG00000249967, ENSG00000250299, ENSG00000250343, ENSG00000250432, ENSG00000250629, ENSG00000250762, ENSG00000251026, ENSG00000251131, ENSG00000251298, ENSG00000251508, ENSG00000251680, ENSG00000253320, ENSG00000253395, ENSG00000253549, ENSG00000253553, ENSG00000253582, ENSG00000253603, ENSG00000253618, ENSG00000253653, ENSG00000253669, ENSG00000253695, ENSG00000253917, ENSG00000254670, ENSG00000254692,
ENSG00000254732, ENSG00000254860, ENSG00000254929, ENSG00000255045, ENSG00000255050, ENSG00000255104, ENSG00000255121, ENSG00000255139, ENSG00000255198, ENSG00000255432, ENSG00000255507, ENSG00000255513, ENSG00000255517, ENSG00000256028, ENSG00000256030, ENSG00000256073, ENSG00000256206, ENSG00000256377, ENSG00000256407, ENSG00000256500, ENSG00000256591, ENSG00000256632, ENSG00000256646, ENSG00000256825, ENSG00000256950,
ENSG00000257252, ENSG00000257303, ENSG00000257327, ENSG00000257355, ENSG00000257489, ENSG00000257622, ENSG00000257800, ENSG00000257839, ENSG00000258311, ENSG00000258457, ENSG00000258465, ENSG00000258653, ENSG00000258674, ENSG00000258704, ENSG00000258748, ENSG00000258790, ENSG00000258881, ENSG00000258924, ENSG00000258982, ENSG00000258999, ENSG00000259053, ENSG00000259066, ENSG00000259080, ENSG00000259132, ENSG00000259164,
ENSG00000259171, ENSG00000259215, ENSG00000259347, ENSG00000259349, ENSG00000259424, ENSG00000259467, ENSG00000259522, ENSG00000259577, ENSG00000259687, ENSG00000259788, ENSG00000259827, ENSG00000259943, ENSG00000259984, ENSG00000260018, ENSG00000260101, ENSG00000260233, ENSG00000260274, ENSG00000260342, ENSG00000260352, ENSG00000260404, ENSG00000260475, ENSG00000260493, ENSG00000260519, ENSG00000260565, ENSG00000260669,
ENSG00000260729, ENSG00000260735, ENSG00000260742, ENSG00000260782, ENSG00000260874, ENSG00000260927, ENSG00000261067, ENSG00000261202, ENSG00000261303, ENSG00000261332, ENSG00000261348, ENSG00000261420, ENSG00000261423, ENSG00000261427, ENSG00000261431, ENSG00000261514, ENSG00000261595, ENSG00000261717, ENSG00000261832, ENSG00000261884, ENSG00000261886, ENSG00000262099, ENSG00000262481, ENSG00000262587, ENSG00000262633
